# Lymphoproliferative syndrome X-linked 1

Organism: Homo sapiens
Source: Enrichr library Rare Diseases AutoRIF Gene Lists
Set type: genes associated with a disease
Resource: https://amp.pharm.mssm.edu/geneshot/

Genes (87):
ADA, AIRE, APC, ARC, BCL10, C1R, C2, CASP1, CASP8, CD19, CD2, CD244, CD28, CD34, CD4, CD40, CD40LG, CD48, CD58, CD68, CD69, CD80, CD84, CD86, CEACAM5,
CSF3R, CSK, CTLA4, FAS, FHL2, FHL3, FOXP3, FYN, GRB2, HLA-A, IKBKB, IKBKG, IL18, IL21, IL2RA, INPPL1, INS, IRAK4, JAK3, LAT, LCK, LRBA, LY9, LYST, MAGT1,
MAP2K1, MAP2K2, MYC, MYD88, NCK1, NOD1, NOD2, PAM, PRF1, PTPN11, PTPN6, RAB27A, RAC1, RAG2, RIPK2, RIPK3, SH2D1A, SH2D1B, SLAMF1, SLAMF6, SLAMF7, SLC7A5, SOCS1, SRC, SRR,
STS, STX11, STXBP2, TNF, TRAF2, TRAF3, TYR, UNC13D, VIT, XG, XIAP, ZAP70
